oxidoreductase activity, acting on single donors with incorporation of molecular oxygen
Candida tropicalis MYA-3404, Gene Ontology annotations

Catalysis of an oxidation-reduction (redox) reaction in which hydrogen or electrons are transferred from one donor, and molecular oxygen is incorporated into a donor.

Identifier: GO:0016701
Parent terms: is a oxidoreductase activity
Child terms with annotated genes: oxidoreductase activity, acting on single donors with incorporation of molecular oxygen, incorporation of two atoms of oxygen (6); oxidoreductase activity, acting on single donors with incorporation of molecular oxygen, incorporation of one atom of oxygen (internal monooxygenases or internal mixed function oxidases) (1); inositol oxygenase activity (1)
Aspect: molecular function
Evidence codes: IEA electronic annotation

Genes annotated directly (1):
- CTRG_01779 (uncharacterized protein): enables, IEA

Further genes annotated to more specific terms (7):
CDG1 CTRG_00171 CTRG_00583 CTRG_01732 CTRG_04094 CTRG_05457 CTRG_06226
